Organism: Arabidopsis thaliana
Source: Gene Ontology annotations
Aspect: molecular function
Evidence codes: IBA biological aspect of ancestor

Genes annotated directly: enables, IBA (8):
AT1G73875 AT5G11350 AT1G31530 AT3G18500 AT1G31500 AT3G58580 AT1G02270 AT3G58560

GO term: RNA 2',3'-cyclic phosphatase activity
Catalysis of the reaction: a 3'-end 2',3'-cyclophospho-ribonucleotide-RNA + 2 H2O = a 3'-end ribonucleotide-RNA + phosphate + H+.
Identifier: GO:0160272
Parent terms: is a phosphatase activity; is a catalytic activity, acting on RNA
